Organism: Mus musculus
Source: Alliance of Genome Resources curated wild-type expression
Aspect: anatomical structure

Genes expressed here (127):
- Aimp1 (aminoacyl tRNA synthetase complex-interacting multifunctional protein 1): (TS18, RNA in situ) PMID:10878614
- Apcdd1 (adenomatosis polyposis coli down-regulated 1): (TS19, RNA in situ) PMID:15465500
- Arhgef16 (Rho guanine nucleotide exchange factor 16): (TS16, RNA in situ) PMID:14613977
- Atoh8 (atonal bHLH transcription factor 8): (TS17, RNA in situ) PMID:25578518
- Bmp4 (bone morphogenetic protein 4): (TS17, knock-in reporter) PMID:16517216
- Cdc45 (cell division cycle 45): (TS15, RNA in situ) PMID:10051334
- Cdh1 (cadherin 1): (TS14, immunohistochemistry) PMID:29471585
- Cdh6 (cadherin 6): (TS17, RNA in situ) PMID:9486530
- Chrdl1 (chordin-like 1): (TS16, RNA in situ) PMID:11118896; (TS15, RNA in situ) PMID:11118896
- Cited2 (Cbp/p300-interacting transactivator, with Glu/Asp-rich carboxy-terminal domain, 2): (TS15, knock-in reporter) PMID:15750185
- Crabp1 (cellular retinoic acid binding protein I): (TS14, RNA in situ) PMID:8075432; (TS15, RNA in situ) PMID:9463359; 3 more
- Ctcf (CCCTC-binding factor): (TS15, immunohistochemistry) PMID:29610276
- Ctnnb1 (catenin beta 1): (TS15, RNA in situ) PMID:19303461; (TS17, RNA in situ) PMID:19303461
- Daam2 (dishevelled associated activator of morphogenesis 2): (TS15, RNA in situ) PMID:15533824; (TS17, RNA in situ) PMID:15533824
- Dach1 (dachshund family transcription factor 1): (TS18, RNA in situ) PMID:9915577
- Dlx2 (distal-less homeobox 2): (TS17, RNA in situ) PMID:7893603; (TS17, RNA in situ) PMID:10625532; 1 more
- Dlx5 (distal-less homeobox 5): (TS17, RNA in situ) PMID:10433912; (TS15, RNA in situ) PMID:21930923
- Dusp6 (dual specificity phosphatase 6): (TS17, RNA in situ) PMID:11960712; (TS14, RNA in situ) PMID:11960712
- Edn1 (endothelin 1): (TS15, RNA in situ) PMID:8575440; (TS17, RNA in situ) PMID:8575440
- Ednra (endothelin receptor type A): (TS15, RNA in situ) PMID:9449664
- Emb (embigin): (TS15, RNA in situ) PMID:14613977
- Epha2 (Eph receptor A2): (TS17, immunohistochemistry) PMID:8183555; (TS15, immunohistochemistry) PMID:8183555; 3 more
- Epha3 (Eph receptor A3): (TS15, RNA in situ) PMID:11403717
- Epha4 (Eph receptor A4): (TS15, RNA in situ) PMID:11403717
- Ephb2 (Eph receptor B2): (TS15, RNA in situ) PMID:11403717
- Ephb4 (Eph receptor B4): (TS15, RNA in situ) PMID:11403717
- Ess2 (ess-2 splicing factor): (TS19, RNA in situ) PMID:9499415
- Etl4 (enhancer trap locus 4): (TS15, knock-in reporter) PMID:9706697; (TS17, knock-in reporter) PMID:9706697
- Etv1 (ets variant 1): (TS15, RNA in situ) PMID:9285689
- Etv4 (ets variant 4): (TS15, RNA in situ) PMID:9285689
- Etv5 (ets variant 5): (TS15, RNA in situ) PMID:9285689
- Fbln1 (fibulin 1): (TS15, RNA in situ) PMID:18538758; (TS17, knock-in reporter) PMID:18538758
- Flrt1 (fibronectin leucine rich transmembrane protein 1): (TS18, RNA in situ) PMID:16872596
- Foxd2 (forkhead box D2): (TS15, RNA in situ) PMID:9510020
- Foxl2 (forkhead box L2): (TS17, RNA in situ) PMID:24565867
- Fscn1 (fascin actin-bundling protein 1): (TS15, RNA in situ) PMID:15465486; (TS17, RNA in situ) PMID:15465486
- Fzd4 (frizzled class receptor 4): (TS19, RNA in situ) PMID:18364260
- Fzd8 (frizzled class receptor 8): (TS19, RNA in situ) PMID:18364260
- Gata3 (GATA binding protein 3): (TS16, RNA in situ) PMID:10631184; (TS14, RNA in situ) PMID:10631184
- Gbx2 (gastrulation brain homeobox 2): (TS15, RNA in situ) PMID:21930923
- Gpc4 (glypican 4): (TS17, RNA in situ) PMID:15830372; (TS16, RNA in situ) PMID:15830372
- Hand2 (heart and neural crest derivatives expressed 2): (TS17, RNA in situ) PMID:12729557
- Hexim1 (hexamethylene bis-acetamide inducible 1): (TS17, RNA in situ) PMID:15172687
- Hey1 (hairy/enhancer-of-split related with YRPW motif 1): (TS17, RNA in situ) PMID:10588864; (TS15, RNA in situ) PMID:10588864
- Hgf (hepatocyte growth factor): (TS16, RNA in situ) PMID:8631159
- Hlx (H2.0-like homeobox): (TS17, RNA in situ) PMID:8901056
- Hmgcr (3-hydroxy-3-methylglutaryl-Coenzyme A reductase): (TS17, RNA in situ) PMID:12829805
- Hnrnpu (heterogeneous nuclear ribonucleoprotein U): (TS15, RNA in situ) PMID:14613977; (TS14, RNA in situ) PMID:14613977
- Hoxa1 (homeobox A1): (TS15, RNA in situ) PMID:2569969
- Hoxa2 (homeobox A2): (TS16, immunohistochemistry) PMID:30268353; (TS15, RNA in situ) PMID:7956823; 2 more
- Hoxa3 (homeobox A3): (TS15, RNA in situ) PMID:8102800; (TS15, RNA in situ) PMID:1688181; 3 more
- Hoxb1 (homeobox B1): (TS15, RNA in situ) PMID:1983472
- Hoxb2 (homeobox B2): (TS15, RNA in situ) PMID:33505317
- Hoxb3 (homeobox B3): (TS15, RNA in situ) PMID:1685117; (TS15, RNA in situ) PMID:11044623; 3 more
- Hoxb3os (homeobox B3 and homeobox B2, opposite strand): (TS17, RNA in situ) PMID:20515659
- Hoxb5 (homeobox B5): (TS17, immunohistochemistry) PMID:1353982
- Hoxd3 (homeobox D3): (TS15, RNA in situ) PMID:7710686
- Hsd17b7 (hydroxysteroid (17-beta) dehydrogenase 7): (TS17, RNA in situ) PMID:12829805
- Igsf8 (immunoglobulin superfamily, member 8): (TS15, RNA in situ) PMID:12595239
- Ikzf1 (IKAROS family zinc finger 1): (TS17, immunohistochemistry) PMID:11526101
- Inka1 (inka box actin regulator 1): (TS15, knock-in reporter) PMID:20175189; (TS19, knock-in reporter) PMID:20175189; 2 more
- Jag1 (jagged 1): (TS16, RNA in situ) PMID:10556292
- Kirrel3 (kirre like nephrin family adhesion molecule 3): (TS15, RNA in situ) PMID:22205279; (TS17, RNA in situ) PMID:22205279
- Lef1 (lymphoid enhancer binding factor 1): (TS15, RNA in situ) PMID:19303461; (TS17, RNA in situ) PMID:8223271; 1 more
- Lmo2 (LIM domain only 2): (TS16, RNA in situ) PMID:10631184
- Lypd1 (Ly6/Plaur domain containing 1): (TS17, RNA in situ) PMID:16236524
- Lztr1 (leucine-zipper-like transcriptional regulator, 1): (TS15, RNA in situ) PMID:14613977
- Mab21l1 (mab-21-like 1): (TS17, RNA in situ) PMID:10349626; (TS17, RNA in situ) PMID:10556287
- Mab21l2 (mab-21-like 2): (TS17, RNA in situ) PMID:10556287
- Meox1 (mesenchyme homeobox 1): (TS15, RNA in situ) PMID:9226455
- Met (met proto-oncogene, receptor tyrosine kinase): (TS17, RNA in situ) PMID:9053326; (TS16, RNA in situ) PMID:8631159
- Mmp2 (matrix metallopeptidase 2): (TS17, RNA in situ) PMID:1373140
- Mras (muscle and microspikes RAS): (TS19, RNA in situ) PMID:18977283
- Msx1 (msh homeobox 1): (TS15, RNA in situ) PMID:2565278
- Msx2 (msh homeobox 2): (TS19, RNA in situ) PMID:9207129
- Mycn (Mycn proto-oncogene, bHLH transcription factor): (TS15, immunohistochemistry)
- Nkx2-6 (NK2 homeobox 6): (TS16, RNA in situ) PMID:9486544; (TS17, RNA in situ) PMID:9486544; 1 more
- Nnat (neuronatin): (TS15, RNA in situ) PMID:14613977
- Nsa2 (NSA2 ribosome biogenesis homolog): (TS14, RNA in situ) PMID:14613977
- Nsun3 (NOL1/NOP2/Sun domain family member 3): (TS17, RNA in situ) PMID:23816522
- Ofcc1 (orofacial cleft 1 candidate 1): (TS16, RNA in situ) PMID:19766735
- Osr1 (odd-skipped related transcription factor 1): (TS19, RNA in situ) PMID:10473132
- Pald1 (phosphatase domain containing, paladin 1): (TS15, knock-in reporter) PMID:22354871
- Pax3 (paired box 3): (TS17, RNA in situ) PMID:9053326
- Pbx3 (pre B cell leukemia homeobox 3): (TS17, RNA in situ) PMID:16434237
- Pcolce2 (procollagen C-endopeptidase enhancer 2): (TS17, RNA in situ) PMID:12393877
- Pecam1 (platelet/endothelial cell adhesion molecule 1): (TS15, immunohistochemistry) PMID:29610276
- Pitx2 (paired-like homeodomain transcription factor 2): (TS17, knock-in reporter) PMID:17166778
- Prdm16 (PR domain containing 16): (TS17, RNA in situ) PMID:19853285
- Prrx1 (paired related homeobox 1): (TS17, RNA in situ) PMID:9053326
- Prrx2 (paired related homeobox 2): (TS17, RNA in situ) PMID:9053326; (TS15, knock-in reporter) PMID:9729491
- Rapgef5 (Rap guanine nucleotide exchange factor (GEF) 5): (TS15, RNA in situ) PMID:31163262; (TS17, RNA in situ) PMID:31163262
- Ripply3 (ripply transcriptional repressor 3): (TS15, RNA in situ) PMID:29471585; (TS14, RNA in situ) PMID:29471585
- Runx1 (runt related transcription factor 1): (TS17, RNA in situ) PMID:7647375
- Sall1 (spalt like transcription factor 1): (TS17, RNA in situ) PMID:11231076; (TS15, RNA in situ) PMID:11404093
- Sfn (stratifin): (TS15, RNA in situ) PMID:14613977
- Sfrp2 (secreted frizzled-related protein 2): (TS15, RNA in situ) PMID:9853965
- Sgk1 (serum/glucocorticoid regulated kinase 1): (TS15, RNA in situ) PMID:14613977
- Shox2 (SHOX homeobox 2): (TS18, RNA in situ) PMID:10749976
- Six2 (sine oculis-related homeobox 2): (TS14, RNA in situ) PMID:28122228
- Slc39a5 (solute carrier family 39 (metal ion transporter), member 5): (TS15, RNA in situ) PMID:14613977
- Slit1 (slit guidance ligand 1): (TS15, RNA in situ) PMID:10433822; (TS14, RNA in situ) PMID:10433822
- Spred2 (sprouty-related EVH1 domain containing 2): (TS17, knock-in reporter) PMID:20882678
- Spry1 (sprouty RTK signaling antagonist 1): (TS14, RNA in situ) PMID:20459789; (TS16, RNA in situ) PMID:20459789; 1 more
- Tcf7 (transcription factor 7, T cell specific): (TS17, RNA in situ) PMID:19303461; (TS17, RNA in situ) PMID:8223271; 1 more
- Tcf7l1 (transcription factor 7 like 1 (T cell specific, HMG box)): (TS17, RNA in situ) PMID:19303461; (TS15, RNA in situ) PMID:19303461; 1 more
- Tcf7l2 (transcription factor 7 like 2, T cell specific, HMG box): (TS19, RNA in situ) PMID:19303461
- Tenm3 (teneurin transmembrane protein 3): (TS17, RNA in situ) PMID:12915301
- Tenm4 (teneurin transmembrane protein 4): (TS17, RNA in situ) PMID:12915301
- Tfap2a (transcription factor AP-2, alpha): (TS17, RNA in situ) PMID:10946068; (TS17, RNA in situ) PMID:26755698; 2 more
- Tlx1 (T cell leukemia, homeobox 1): (TS16, RNA in situ) PMID:7747804; (TS17, RNA in situ) PMID:7747804; 1 more
- Trim28 (tripartite motif-containing 28): (TS15, RNA in situ) PMID:14613977
- Tshz1 (teashirt zinc finger family member 1): (TS19, RNA in situ) PMID:17586487
- Ttll6 (tubulin tyrosine ligase-like family, member 6): (TS14, RNA in situ) PMID:14613977
- Twist1 (twist basic helix-loop-helix transcription factor 1): (TS16, RNA in situ) PMID:7547472; (TS17, RNA in situ) PMID:8573722
- Ufd1 (ubiquitin recognition factor in ER-associated degradation 1): (TS15, RNA in situ) PMID:10024240
- Vcan (versican): (TS15, RNA in situ) PMID:9486530
- Vegfd (vascular endothelial growth factor D): (TS17, RNA in situ) PMID:9622638
- Vgll2 (vestigial like family member 2): (TS15, RNA in situ) PMID:14516696; (TS17, RNA in situ) PMID:14516696
- Wnt3 (WNT family member 3): (TS19, RNA in situ) PMID:18364260
- Wnt5a (WNT family member 5A): (TS19, RNA in situ) PMID:18364260
- Wnt5b (WNT family member 5B): (TS19, RNA in situ) PMID:18364260
- Wnt6 (WNT family member 6): (TS19, RNA in situ) PMID:18364260
- Wnt7a (WNT family member 7A): (TS19, RNA in situ) PMID:18364260
- Wnt7b (WNT family member 7B): (TS19, RNA in situ) PMID:18364260
- Ywhae (tyrosine 3-monooxygenase/tryptophan 5-monooxygenase activation protein, epsilon polypeptide): (TS14, RNA in situ) PMID:14613977
- Zbtb16 (zinc finger and BTB domain containing 16): (TS17, immunohistochemistry) PMID:7892256

Further genes annotated to more specific terms (106):
- Atp5f1a (ATP synthase F1 subunit alpha)
- Angpt2 (angiopoietin 2)
- Prkcz (protein kinase C, zeta)
- Plet1 (placenta expressed transcript 1)
- Tcf21 (transcription factor 21)
- Ccl21b (C-C motif chemokine ligand 21B (leucine))
- Kitl (kit ligand)
- Fgf8 (fibroblast growth factor 8)
- Dll1 (delta like canonical Notch ligand 1)
- Pax1 (paired box 1)
- Pth (parathyroid hormone)
- Tecr (trans-2,3-enoyl-CoA reductase)
- Isl1 (ISL1 transcription factor, LIM/homeodomain)
- Glmn (glomulin, FKBP associated protein)
- Pla2g7 (phospholipase A2, group VII (platelet-activating factor acetylhydrolase, plasma))
- Myod1 (myogenic differentiation 1)
- Ptch1 (patched 1)
- Osr2 (odd-skipped related 2)
- Mir205hg (Mir205 host gene)
- Plxna2 (plexin A2)
- Zfp704 (zinc finger protein 704)
- Prl8a2 (prolactin family 8, subfamily a, member 2)
- Fgf7 (fibroblast growth factor 7)
- Mafb (MAF bZIP transcription factor B)
- Gcm2 (glial cells missing homolog 2)
- Foxc2 (forkhead box C2)
- Cdkn1a (cyclin dependent kinase inhibitor 1A)
- Eya1 (EYA transcriptional coactivator and phosphatase 1)
- Pax9 (paired box 9)
- Fgf10 (fibroblast growth factor 10)
- Ccl21c
- Ece1 (endothelin converting enzyme 1)
- Bmp2 (bone morphogenetic protein 2)
- Foxc1 (forkhead box C1)
- Sp5 (trans-acting transcription factor 5)
- Rhox4b (reproductive homeobox 4B)
- Ccl25 (C-C motif chemokine ligand 25)
- Neurod1 (neurogenic differentiation 1)
- Fgf4 (fibroblast growth factor 4)
- Dag1 (dystroglycan 1)
- Sema3f (sema domain, immunoglobulin domain (Ig), short basic domain, secreted, (semaphorin) 3F)
- Sema3d (sema domain, immunoglobulin domain (Ig), short basic domain, secreted, (semaphorin) 3D)
- Wnt4 (WNT family member 4)
- Hnrnpf (heterogeneous nuclear ribonucleoprotein F)
- Foxg1 (forkhead box G1)
- Efemp1 (epidermal growth factor-containing fibulin-like extracellular matrix protein 1)
- Foxn1 (forkhead box N1)
- Daam1 (dishevelled associated activator of morphogenesis 1)
- Itgb4 (integrin beta 4)
- Map3k5 (mitogen-activated protein kinase kinase kinase 5)
- Cxcl12 (C-X-C motif chemokine ligand 12)
- Foxi3 (forkhead box I3)
- Mpzl2 (myelin protein zero-like 2)
- Igf1r (insulin-like growth factor I receptor)
- Sox3 (SRY (sex determining region Y)-box 3)
- Cks2 (CDC28 protein kinase regulatory subunit 2)
- Igf1 (insulin-like growth factor 1)
- Itga6 (integrin alpha 6)
- Jag2 (jagged 2)
- Notch1 (notch 1)
- Zfp9 (zinc finger protein 9)
- Ptpn18 (protein tyrosine phosphatase, non-receptor type 18)
- Wnt10a (WNT family member 10A)
- Irs4 (insulin receptor substrate 4)
- Eef1g (eukaryotic translation elongation factor 1 gamma)
- Spink8 (serine peptidase inhibitor, Kazal type 8)
- Elovl2 (ELOVL fatty acid elongase 2)
- Traf4 (TNF receptor associated factor 4)
- Nog (noggin)
- Il17rd (interleukin 17 receptor D)
- Casr (calcium-sensing receptor)
- Ptprc (protein tyrosine phosphatase receptor type C)
- Fgf15 (fibroblast growth factor 15)
- Tes (testin LIM domain protein)
- Spry2 (sprouty RTK signaling antagonist 2)
- Ccl21a (C-C motif chemokine ligand 21 (serine))
- Sox2 (SRY (sex determining region Y)-box 2)
- Pdgfra (platelet derived growth factor receptor, alpha polypeptide)
- Pbx1 (pre B cell leukemia homeobox 1)
- Fgf3 (fibroblast growth factor 3)
- Shh (sonic hedgehog signaling molecule)
- Esrp1 (epithelial splicing regulatory protein 1)
- Dll4 (delta like canonical Notch ligand 4)
- Ret (ret proto-oncogene)
- Tbx1 (T-box 1)
- Gad1 (glutamate decarboxylase 1)
- Aff2 (AF4/FMR2 family, member 2)
- Cd44 (CD44 antigen)
- Il7 (interleukin 7)
- Larp1 (La ribonucleoprotein 1, translational regulator)
- Itgb1 (integrin beta 1 (fibronectin receptor beta))
- Tbata (thymus, brain and testes associated)
- Ndufv1 (NADH:ubiquinone oxidoreductase core subunit V1)
- Nav2 (neuron navigator 2)
- Nedd4 (neural precursor cell expressed, developmentally down-regulated 4)
- Wnt11 (WNT family member 11)
- Cyp26a1 (cytochrome P450, family 26, subfamily a, polypeptide 1)
- Nkx2-5 (NK2 homeobox 5)
- Trim71 (tripartite motif-containing 71)
- Wnt10b (WNT family member 10B)
- Kit (Kit proto-oncogene receptor tyrosine kinase)
- Rhob (ras homolog family member B)
- Fgfr2 (fibroblast growth factor receptor 2)
- Mvb12b (multivesicular body subunit 12B)
- Igf2 (insulin-like growth factor 2)
- Rarb (retinoic acid receptor, beta)

Structure: 3rd branchial arch
Identifier: EMAPA:16399
Parent terms: part of branchial arch
Child terms with annotated genes: 3rd branchial arch ectoderm (20); 3rd branchial arch endoderm (11); 3rd branchial arch mesenchyme (44); 3rd branchial groove (12); 3rd branchial pouch (94)
